Relations of Homo sapiens DEFB109B in curated interaction databases, through Pathway Commons

DEFB109B interacts with ADAM11 (BioGRID) [PMID 33961781]; ANXA13 (BioGRID) [PMID 33961781]; ARSB (BioGRID) [PMID 33961781]; ARSK (BioGRID) [PMID 33961781]; BCHE (BioGRID) [PMID 33961781]; CACNA2D1 (BioGRID) [PMID 33961781]; CACNA2D2 (BioGRID) [PMID 33961781]; CEMIP2 (BioGRID) [PMID 33961781]; CERCAM (BioGRID) [PMID 33961781]; CHST10 (BioGRID) [PMID 33961781]; COL6A2 (BioGRID) [PMID 33961781]; CTSF (BioGRID) [PMID 33961781]; ECE1 (BioGRID) [PMID 33961781]; FGFR1 (BioGRID) [PMID 33961781]; FUT11 (BioGRID) [PMID 33961781]; GALNS (BioGRID) [PMID 33961781]; GALNT18 (BioGRID) [PMID 33961781]; GLB1L (BioGRID) [PMID 33961781]; ITGA2 (BioGRID) [PMID 33961781]; ITGA6 (BioGRID) [PMID 33961781]; ITGA7 (BioGRID) [PMID 33961781]; ITGA8 (BioGRID) [PMID 33961781]; MAN2A2 (BioGRID) [PMID 33961781]; MEGF8 (BioGRID) [PMID 33961781]; MGRN1 (BioGRID) [PMID 33961781].
DEFB109B interacts with MICA (BioGRID) [PMID 33961781]; MOXD1 (BioGRID) [PMID 33961781]; NAGLU (BioGRID) [PMID 33961781]; PLXNA2 (BioGRID) [PMID 33961781]; SEC62 (BioGRID) [PMID 33961781]; SEL1L3 (BioGRID) [PMID 33961781]; SIAE (BioGRID) [PMID 33961781]; TCTN1 (BioGRID) [PMID 33961781]; TCTN2 (BioGRID) [PMID 33961781]; TMEM67 (BioGRID) [PMID 33961781]; TRIM6 (BioGRID) [PMID 31992359]; TUBA4A (BioGRID) [PMID 33961781].